microRNA set: Jak2
Species: Mus musculus
Database: miEAA, miRTarBase mature

microRNAs (1):
- mmu-miR-375-3p
